Gene set: TG(18:1(9Z)/22:5(4Z,7Z,10Z,13Z,16Z)/18:3(9Z,12Z,15Z))
Species: Homo sapiens
Database: Harmonizome dataset HMDB Metabolites of Enzymes
Link: http://www.hmdb.ca/metabolites/HMDB50154
Set type: metabolite
Association: protein-metabolite associations by manual literature curation
Measurement: association by literature curation

Genes (34):
APOA1, APOA4, APOA5, APOB, APOC3, APOE, CD36, CEL, CES1, CETP, CPT1A, CPT1B, CPT2, DGAT1, DGAT2, LIPA, LIPC, LIPE, LIPF, LIPG, LPL, MGLL, MOGAT1, MOGAT2, MOGAT3,
MTTP, P4HB, PLB1, PNLIP, PNLIPRP1, PNLIPRP2, PNPLA3, PNPLA4, SLC27A1
